Organism: Canis lupus familiaris
Source: Gene Ontology annotations
Aspect: biological process
Evidence codes: IEA electronic annotation

Genes annotated directly: involved in, IEA (4):
FEZF2, LHX1, PLXNA3, PLXNA4

Further genes annotated to more specific terms (59):
SHANK3, SEMA3A, SALL3, C12orf57, SLIT2, DRAXIN, OGDH, INHBA, FOXP2, BTBD3, DIXDC1, PALS1, SEMA6B, BLOC1S2, KIF26A, TRAPPC9, TBR1, NDEL1, CNTNAP2, SRGAP2, GSX2, DAB2IP, ZMIZ1, KIF14, SIX3,
AKIRIN2, RTN4RL1, WNT5A, CDK5R1, AQP1, NARS1, PHACTR1, NFIB, SUN1, CSF1R, LRRK2, MCPH1, SALL1, UQCRQ, TACC3, KCNA1, NUMBL, TACC2, ERBB4, FOXB1, CCDC85C, TACC1, PROX1, SUN2, SZT2,
RTN4, RTN4RL2, EPHB2, WDR62, SCT, EPHB3, ARL13B, GSK3B, SMC2

GO term: telencephalon development
The process whose specific outcome is the progression of the telencephalon over time, from its formation to the mature structure. The telencephalon is the paired anteriolateral division of the prosencephalon plus the lamina terminalis from which the olfactory lobes, cerebral cortex, and subcortical nuclei are derived.
Identifier: GO:0021537
Synonyms: cerebrum development
Parent terms: is a animal gross anatomical part developmental process; part of forebrain development
Child terms with annotated genes: pallium development (35); subpallium development (5); lateral ventricle development (2); anterior commissure morphogenesis (2); telencephalon regionalization (1); olfactory lobe development (11); telencephalon cell migration (14); corpus callosum development (6)
